Compounds and their targets, Probes & Drugs
Organism: Homo sapiens
Each line gives the genes, then the name.

EHMT2 (biochemical pActivity 7.89); DNMT1 (biochemical pActivity 6.69) -> PD134177
EHMT2 (biochemical pActivity 7.96); DNMT1 (biochemical pActivity 6.7) -> PD134178
EHMT2 (biochemical pActivity 8.22); DNMT1 (biochemical pActivity 6.86) -> PD134182
EHMT2 (biochemical pActivity 8.22); SPIN1 (biochemical pActivity 6.12) -> PD144500
EHMT2 (biochemical pActivity 8.22; cellular pActivity 7.72) -> UNC 0646
EHMT2 (biochemical pActivity 8.3) -> UNC0737
EHMT2 (biochemical pActivity 8.4; cellular pActivity 7.58) -> UNC 0631
EHMT2 (biochemical pActivity 8.52); DNMT1 (biochemical pActivity 6.64) -> PD134185
EHMT2 (biochemical pActivity 8.7); DNMT1 (biochemical pActivity 6.63) -> PD134187
EHMT2 (biochemical pActivity 9.3); DNMT1 (biochemical pActivity 6.63) -> PD134188
EHMT2 (covalent; biochemical pActivity 5.8); EHMT1 (covalent; biochemical pActivity 5.92) -> PD234947
EHMT2 (covalent; biochemical pActivity 7.18); EHMT1 (covalent; biochemical pActivity 7.1) -> MS8511 HCl
EHMT2 (inhibitor; biochemical pActivity 5.2); EHMT1 (biochemical pActivity 5.8) -> BRD9539
EHMT2 (inhibitor; biochemical pActivity 5.2; cellular pActivity 5.3) -> BRD4770
EHMT2 (inhibitor; biochemical pActivity 8.48; cellular pActivity 8.06); SPIN1 (biochemical pActivity 6.57; cellular pActivity 6.96); EHMT1 (inhibitor; biochemical pActivity 8.52; cellular pActivity 7.96) -> A-366
EIF2AK1 (biochemical pActivity 8.1) -> PD127865
EIF2AK1 (inhibitor; biochemical pActivity 8.2) -> PMID19854648C27
EIF2AK2 (biochemical pActivity 4.72) -> BRD4?Inhibitor-27
EIF2AK2 (biochemical pActivity 4.92) -> PD121318
EIF2AK2 (biochemical pActivity 4.96) -> TDR79432
EIF2AK2 (biochemical pActivity 4.96) -> PD222176
EIF2AK2 (biochemical pActivity 5.26) -> PKR-IN-C51
EIF2AK2 (biochemical pActivity 6.75); PKLR (biochemical pActivity 7.16) -> PKL-IN-1
EIF2AK2 (biochemical pActivity 6.85) -> US9650366, 2
EIF2AK2 (inhibitor; biochemical pActivity 7.0) -> indirubin derivative E804
EIF2AK3 (biochemical pActivity 7.93); EIF2AK1 (biochemical pActivity 4.77) -> GSK2576924A
EIF2AK3 (biochemical pActivity 8.13) -> GSK2645446A
EIF2AK3 (biochemical pActivity 8.6); PIK3CD (inhibitor; biochemical pActivity 6.9); TTN (inhibitor; biochemical pActivity 7.08) -> GSK2587663A
EIF2AK3 (biochemical pActivity 8.7); EIF2S1 (biochemical pActivity 8.05) -> PERK-IN-5
EIF2AK3 (biochemical pActivity 9.1; cellular pActivity 7.7) -> Indoline derivative 10
EIF2AK4 (biochemical pActivity 5.14); EIF2AK3 (inhibitor; biochemical pActivity 8.22; cellular pActivity 6.4) -> AMG-PERK-44
EIF2AK4 (biochemical pActivity 8.48) -> GCN2iB
EIF2AK4 (inhibitor; biochemical pActivity 6.52; cellular pActivity 6.52) -> WO2013110309CA127
EIF2B2 (activator; cellular pActivity 7.96) -> DNL343
EIF2S1 (biochemical pActivity 7.48); EIF2AK3 (inhibitor; biochemical pActivity 8.4) -> HC-5404
EIF4A1 (biochemical pActivity 5.56; cellular pActivity 7.86) -> ZOTATIFIN
EIF4A1 (biochemical pActivity 7.22; cellular pActivity 8.62) -> SILVESTROL
EIF4A1 (cellular pActivity 5.18) -> eIF4A3-IN-4
EIF4A1 (cellular pActivity 7.35) -> Silvestrol aglycone
EIF4A1 (cellular pActivity 7.52) -> AGLAFOLIN
